Phenotype: sensitive to calcofluor and sodium dodecyl sulfate
Species: Schizosaccharomyces pombe
Database: PomBase single-locus phenotype annotations
Description: A phenotype observed in the vegetative growth phase of the life cycle in which cells show increased sensitivity to a combination of calcofluor and sodium dodecyl sulfate. Cells stop growing (and may die) at concentrations of calcofluor and sodium dodecyl sulfate that allow wild type cells to grow.
Identifier: FYPO:0009080
Synonyms: hypersensitive to calcofluor and SDS; hypersensitive to calcofluor and sodium dodecyl sulfate; sensitive to calcofluor and SDS; sensitive to calcofluor and SDS during vegetative growth; sensitive to calcofluor and SDS in combination; sensitive to calcofluor and sodium dodecyl sulfate during vegetative growth
Parent terms: is a increased sensitivity to chemical during vegetative growth

Genes whose perturbation gives this phenotype (372):
- abo1: abo1delta (deletion, cell growth assay) PMID:37787768
- abp2: abp2delta (deletion, cell growth assay) PMID:37787768
- acb1: acb1delta (deletion, cell growth assay) PMID:37787768
- acp1: acp1delta (deletion, cell growth assay) PMID:37787768
- ada1: ada1delta (deletion, cell growth assay) PMID:37787768
- ada2: ada2delta (deletion, cell growth assay) PMID:37787768
- ade10: ade10delta (deletion, cell growth assay) PMID:37787768
- agl1: agl1delta (deletion, cell growth assay) PMID:37787768
- alg10: alg10delta (deletion, cell growth assay) PMID:37787768
- alg12: alg12delta (deletion, cell growth assay) PMID:37787768
- alg9: alg9delta (deletion, cell growth assay) PMID:37787768
- alm1 (nucleoporin Alm1): alm1delta (deletion, cell growth assay) PMID:37787768
- alp7: alp7delta (deletion, cell growth assay) PMID:37787768
- amk2: amk2delta (deletion, cell growth assay) PMID:37787768
- amo1: amo1delta (deletion, cell growth assay) PMID:37787768
- apl4: apl4delta (deletion, cell growth assay) PMID:37787768
- arg12: arg12delta (deletion, cell growth assay) PMID:37787768
- arg4: arg4delta (deletion, cell growth assay) PMID:37787768
- arp5: arp5delta (deletion, cell growth assay) PMID:37787768
- arp8: arp8delta (deletion, cell growth assay) PMID:37787768
- art1: art1delta (deletion, cell growth assay) PMID:37787768
- arv1: arv1delta (deletion, cell growth assay) PMID:37787768
- asc1: asc1delta (deletion, cell growth assay) PMID:37787768
- ash2: ash2delta (deletion, cell growth assay) PMID:37787768
- asl1: asl1delta (deletion, cell growth assay) PMID:37787768
- atf1: atf1delta (deletion, cell growth assay) PMID:37787768
- atg1 (autophagy serine/threonine protein kinase Atg1): atg1delta (deletion, cell growth assay) PMID:37787768
- atg24: atg24delta (deletion, cell growth assay) PMID:37787768
- atg43 (mitophagy receptor Atg43): atg43delta (deletion, cell growth assay) PMID:37787768
- atg9: atg9delta (deletion, cell growth assay) PMID:37787768
- atp11: atp11delta (deletion, cell growth assay) PMID:37787768
- atp16: atp16delta (deletion, cell growth assay) PMID:37787768
- atp3: atp3delta (deletion, cell growth assay) PMID:37787768
- atp4: atp4delta (deletion, cell growth assay) PMID:37787768
- bcs1: bcs1delta (deletion, cell growth assay) PMID:37787768
- bdc1: bdc1delta (deletion, cell growth assay) PMID:37787768
- caa1: caa1delta (deletion, cell growth assay) PMID:37787768
- cbf11: cbf11delta (deletion, cell growth assay) PMID:37787768
- cbp1: cbp1delta (deletion, cell growth assay) PMID:37787768
- cbp3: cbp3delta (deletion, cell growth assay) PMID:37787768
- cbp8: cbp8delta (deletion, cell growth assay) PMID:37787768
- cbs2: cbs2delta (deletion, cell growth assay) PMID:37787768
- ccq1: ccq1delta (deletion, cell growth assay) PMID:37787768
- cdt2: cdt2delta (deletion, cell growth assay) PMID:37787768
- cgi121: cgi121delta (deletion, cell growth assay) PMID:37787768
- cho1: cho1delta (deletion, cell growth assay) PMID:37787768
- cho2: cho2delta (deletion, cell growth assay) PMID:37787768
- cid12: cid12delta (deletion, cell growth assay) PMID:37787768
- ckk2 (calcium/calmodulin-dependent (CaMKK) protein kinase kinase Ckk2/Ppk34): ckk2delta (deletion, cell growth assay) PMID:37787768
- clp1: clp1delta (deletion, cell growth assay) PMID:37787768
- clr2: clr2delta (deletion, cell growth assay) PMID:37787768
- cmc2: cmc1delta (deletion, cell growth assay) PMID:37787768
- cnp3: cnp3delta (deletion, cell growth assay) PMID:37787768
- coa1: coa1delta (deletion, cell growth assay) PMID:37787768
- coq8: coq8delta (deletion, cell growth assay) PMID:37787768
- cor1: cor1delta (deletion, cell growth assay) PMID:37787768
- cox4: cox4delta (deletion, cell growth assay) PMID:37787768
- cpc2: cpc2delta (deletion, cell growth assay) PMID:37787768
- cph1: cph1delta (deletion, cell growth assay) PMID:37787768
- cpp1: cpp1delta (deletion, cell growth assay) PMID:37787768
- csi1: csi1delta (deletion, cell growth assay) PMID:37787768
- csn2: csn2delta (deletion, cell growth assay) PMID:37787768
- csx1: csx1delta (deletion, cell growth assay) PMID:37787768
- ctf1: ctf1delta (deletion, cell growth assay) PMID:37787768
- ctu1: ctu1delta (deletion, cell growth assay) PMID:37787768
- cwf16 (splicing factor): cwf16delta (deletion, cell growth assay) PMID:37787768
- cyp9: cyp9delta (deletion, cell growth assay) PMID:37787768
- cyt1: cyt1delta (deletion, cell growth assay) PMID:37787768
- dad1: dad1delta (deletion, cell growth assay) PMID:37787768
- dal2: dal2delta (deletion, cell growth assay) PMID:37787768
- dbp3: dbp3delta (deletion, cell growth assay) PMID:37787768
- dbp7: dbp7delta (deletion, cell growth assay) PMID:37787768
- dcd1: dcd1delta (deletion, cell growth assay) PMID:37787768
- ddb1: ddb1delta (deletion, cell growth assay) PMID:37787768
- deg1: deg1delta (deletion, cell growth assay) PMID:37787768
- dep1: dep1delta (deletion, cell growth assay) PMID:37787768
- dhm1: dhm1delta (deletion, cell growth assay) PMID:37787768
- did2: did2delta (deletion, cell growth assay) PMID:37787768
- did4: did4delta (deletion, cell growth assay) PMID:37787768
- dip1: dip1delta (deletion, cell growth assay) PMID:37787768
- dnf2: dnf2delta (deletion, cell growth assay) PMID:37787768
- dnt1: dnt1delta (deletion, cell growth assay) PMID:37787768
- dom34: dom34delta (deletion, cell growth assay) PMID:37787768
- eaf6: eaf6delta (deletion, cell growth assay) PMID:37787768
- eaf7: eaf7delta (deletion, cell growth assay) PMID:37787768
- eap1: eap1delta (deletion, cell growth assay) PMID:37787768
- eft202: eft202delta (deletion, cell growth assay) PMID:37787768
- eif21: eif21delta (deletion, cell growth assay) PMID:37787768
- elf1: elf1delta (deletion, cell growth assay) PMID:37787768
- elp3: elp3delta (deletion, cell growth assay) PMID:37787768
- elp4: elp4delta (deletion, cell growth assay) PMID:37787768
- emc1: emc1delta (deletion, cell growth assay) PMID:37787768
- emc7: emc7delta (deletion, cell growth assay) PMID:37787768
- erd2: erd2delta (deletion, cell growth assay) PMID:37787768
- exg1: exg1delta (deletion, cell growth assay) PMID:37787768
- fft3: fft3delta (deletion, cell growth assay) PMID:37787768
- fhl1: fhl1delta (deletion, cell growth assay) PMID:37787768
- fma1 (methionine aminopeptidase Fma1): fma1delta (deletion, cell growth assay) PMID:37787768
- for3: for3delta (deletion, cell growth assay) PMID:37787768
- fsf1: fsf1delta (deletion, cell growth assay) PMID:37787768
- gaf1: gaf1delta (deletion, cell growth assay) PMID:37787768
- gap1: gap1delta (deletion, cell growth assay) PMID:37787768
- gar2: gar2delta (deletion, cell growth assay) PMID:37787768
- gcn5: gcn5delta (deletion, cell growth assay) PMID:37787768
- gcs1: gcs1delta (deletion, cell growth assay) PMID:37787768
- gem1: gem1delta (deletion, cell growth assay) PMID:37787768
- gma12: gma12delta (deletion, cell growth assay) PMID:37787768
- gmf1: gmf1delta (deletion, cell growth assay) PMID:37787768
- gsk31: gsk31delta (deletion, cell growth assay) PMID:37787768
- gyp51: gyp51delta (deletion, cell growth assay) PMID:37787768
- hac1: hac1delta (deletion, cell growth assay) PMID:37787768
- hal4: hal4delta (deletion, cell growth assay) PMID:37787768
- hap2: hap2delta (deletion, cell growth assay) PMID:37787768
- hem14: hem14delta (deletion, cell growth assay) PMID:37787768
- hem3: hem3delta (deletion, cell growth assay) PMID:37787768
- hhy1: hhy1delta (deletion, cell growth assay) PMID:37787768
- his2: his2delta (deletion, cell growth assay) PMID:37787768
- his5: his5delta (deletion, cell growth assay) PMID:37787768
- his6: his6delta (deletion, cell growth assay) PMID:37787768
- hob3: hob3delta (deletion, cell growth assay) PMID:37787768
- hpm1: hpm1delta (deletion, cell growth assay) PMID:37787768
- hrp1: hrp1delta (deletion, cell growth assay) PMID:37787768
- hrp3: hrp3delta (deletion, cell growth assay) PMID:37787768
- hst4: hst4delta (deletion, cell growth assay) PMID:37787768
- hus5: hus5delta (deletion, cell growth assay) PMID:37787768
- idh1: idh1delta (deletion, cell growth assay) PMID:37787768
- iec1: iec1delta (deletion, cell growth assay) PMID:37787768
- iec3: iec3delta (deletion, cell growth assay) PMID:37787768
- ilv1: ilv1delta (deletion, cell growth assay) PMID:37787768
- ilv3: ilv3delta (deletion, cell growth assay) PMID:37787768
- int6: int6delta (deletion, cell growth assay) PMID:37787768
- ipk1: ipk1delta (deletion, cell growth assay) PMID:37787768
- ivn1: ivn1delta (deletion, cell growth assay) PMID:37787768
- izh2: izh2delta (deletion, cell growth assay) PMID:37787768
- kgd2: kgd2delta (deletion, cell growth assay) PMID:37787768
- kri1 (krr family protein): kri1delta (deletion, cell growth assay) PMID:37787768
- kti12: kti12delta (deletion, cell growth assay) PMID:37787768
- lag1 (sphingosine N-acyltransferase Lag1): lag1delta (deletion, cell growth assay) PMID:37787768
- liz1: liz1delta (deletion, cell growth assay) PMID:37787768
- lys2: lys2delta (deletion, cell growth assay) PMID:37787768
- maa1: maa1delta (deletion, cell growth assay) PMID:37787768
- mag2: mag2delta (deletion, cell growth assay) PMID:37787768
- mcs4: mcs4delta (deletion, cell growth assay) PMID:37787768
- mef2: gfm2delta (deletion, cell growth assay) PMID:37787768
- met6: met6delta (deletion, cell growth assay) PMID:37787768
- meu10: meu10delta (deletion, cell growth assay) PMID:37787768
- mfc1: mfc1delta (deletion, cell growth assay) PMID:37787768
- mga2: mga2delta (deletion, cell growth assay) PMID:37787768
- mhf1: mhf1delta (deletion, cell growth assay) PMID:37787768
- mik1: mik1delta (deletion, cell growth assay) PMID:37787768
- mmp1: mmp1delta (deletion, cell growth assay) PMID:37787768
- mod21: mod21delta (deletion, cell growth assay) PMID:37787768
- mrc1: mrc1delta (deletion, cell growth assay) PMID:37787768
- mrh5: mrh5delta (deletion, cell growth assay) PMID:37787768
- mrpl39: mrpl39delta (deletion, cell growth assay) PMID:37787768
- mrs2: mrs2delta (deletion, cell growth assay) PMID:37787768
- mtd1: mtd1delta (deletion, cell growth assay) PMID:37787768
- mtq2: mtq2delta (deletion, cell growth assay) PMID:37787768
- mub1: mub1delta (deletion, cell growth assay) PMID:37787768
- mug113: mug113delta (deletion, cell growth assay) PMID:37787768
- mug157: mug157delta (deletion, cell growth assay) PMID:37787768
- mug178: mug178delta (deletion, cell growth assay) PMID:37787768
- mug8: mug8delta (deletion, cell growth assay) PMID:37787768
- mus7: mus7delta (deletion, cell growth assay) PMID:37787768
- myo1: myo1delta (deletion, cell growth assay) PMID:37787768
- nem1: nem1delta (deletion, cell growth assay) PMID:37787768
- nem2: nem2delta (deletion, cell growth assay) PMID:37787768
- ngg1: ngg1delta (deletion, cell growth assay) PMID:37787768
- nop12 (RNA-binding protein Nop12): nop12delta (deletion, cell growth assay) PMID:37787768
- nop52: nop52delta (deletion, cell growth assay) PMID:37787768
- npr2: npr2delta (deletion, cell growth assay) PMID:37787768
- nrm1: nrm1delta (deletion, cell growth assay) PMID:37787768
- odc1: odc1delta (deletion, cell growth assay) PMID:37787768
- ogm1 (ER membrane protein O-mannosyltransferase Ogm1): ogm1delta (deletion, cell growth assay) PMID:37787768
- ogm4: ogm4delta (deletion, cell growth assay) PMID:37787768
- paf1: paf1delta (deletion, cell growth assay) PMID:37787768
- pan1: pan1delta (deletion, cell growth assay) PMID:37787768
- pan3: pan3delta (deletion, cell growth assay) PMID:37787768
- pan5: pan5delta (deletion, cell growth assay) PMID:37787768
- pas4: pas4delta (deletion, cell growth assay) PMID:37787768
- pbi2: pbi2delta (deletion, cell growth assay) PMID:37787768
- pdi5: pdi5delta (deletion, cell growth assay) PMID:37787768
- pdp1: pdp1delta (deletion, cell growth assay) PMID:37787768
- pdt1: pdt1delta (deletion, cell growth assay) PMID:37787768
- pet1: pet1delta (deletion, cell growth assay) PMID:37787768
- pet127: pet127delta (deletion, cell growth assay) PMID:37787768
- pex1: pex1delta (deletion, cell growth assay) PMID:37787768
- pex12: pex12delta (deletion, cell growth assay) PMID:37787768
- pex13: pex13delta (deletion, cell growth assay) PMID:37787768
- pex14: pex14delta (deletion, cell growth assay) PMID:37787768
- pex19: pex19delta (deletion, cell growth assay) PMID:37787768
- pex3 (peroxin-3 peroxisome import protein): pex3delta (deletion, cell growth assay) PMID:37787768
- pex5 (peroxisomal targeting signal receptor Pex5): pex5delta (deletion, cell growth assay) PMID:37787768
- pgl1: pgl1delta (deletion, cell growth assay) PMID:37787768
- pgp1: pgp1delta (deletion, cell growth assay) PMID:37787768
- php3: php3delta (deletion, cell growth assay) PMID:37787768
- pin1: pin1delta (deletion, cell growth assay) PMID:37787768
- plb3: plb3delta (deletion, cell growth assay) PMID:37787768
- plc1: plc1delta (deletion, cell growth assay) PMID:37787768
- pmd1: pmd1delta (deletion, cell growth assay) PMID:37787768
- pmp1: pmp1delta (deletion, cell growth assay) PMID:37787768
- png1: png1delta (deletion, cell growth assay) PMID:37787768
- png2: png2delta (deletion, cell growth assay) PMID:37787768
- pom1: pom1delta (deletion, cell growth assay) PMID:37787768
- ppa2: ppa2delta (deletion, cell growth assay) PMID:37787768
- ppk11: ppk11delta (deletion, cell growth assay) PMID:37787768
- ppk14: ppk14delta (deletion, cell growth assay) PMID:37787768
- ppk26: pan302delta (deletion, cell growth assay) PMID:37787768
- ppr1: ppr1delta (deletion, cell growth assay) PMID:37787768
- ppr10: ppr10delta (deletion, cell growth assay) PMID:37787768
- ppr2: ppr2delta (deletion, cell growth assay) PMID:37787768
- ppr7 (PPR repeat-containing protein Ppr7): ppr7delta (deletion, cell growth assay) PMID:37787768
- prz1: prz1delta (deletion, cell growth assay) PMID:37787768
- psg1: psg1delta (deletion, cell growth assay) PMID:37787768
- psk1: psk1delta (deletion, cell growth assay) PMID:37787768
- ptc1: ptc1delta (deletion, cell growth assay) PMID:37787768
- ptc4: ptc4delta (deletion, cell growth assay) PMID:37787768
- ptn1: ptn1delta (deletion, cell growth assay) PMID:37787768
- puf1: puf1delta (deletion, cell growth assay) PMID:37787768
- pvg3: pvg3delta (deletion, cell growth assay) PMID:37787768
- pvg5: pvg5delta (deletion, cell growth assay) PMID:37787768
- pxr1: pxr1delta (deletion, cell growth assay) PMID:37787768
- qcr2: qcr2delta (deletion, cell growth assay) PMID:37787768
- rad24: rad24delta (deletion, cell growth assay) PMID:37787768
- rad50: rad50delta (deletion, cell growth assay) PMID:37787768
- rad51: rad51delta (deletion, cell growth assay) PMID:37787768
- rad57 (DNA recombination mediator, RecA family ATPase Rad57/Rhp57): rad57delta (deletion, cell growth assay) PMID:37787768
- rav1: rav1delta (deletion, cell growth assay) PMID:37787768
- rbd1 (rhomboid protease): rbd1delta (deletion, cell growth assay) PMID:37787768
- reb1: reb1delta (deletion, cell growth assay) PMID:37787768
- rec14: rec14delta (deletion, cell growth assay) PMID:37787768
- red1: red1delta (deletion, cell growth assay) PMID:37787768
- rei1: rei1delta (deletion, cell growth assay) PMID:37787768
- rep2: rep2delta (deletion, cell growth assay) PMID:37787768
- rga7: rga7delta (deletion, cell growth assay) PMID:37787768
- rgp1: rgp1delta (deletion, cell growth assay) PMID:37787768
- ric1: ric1delta (deletion, cell growth assay) PMID:37787768
- rik1: rik1delta (deletion, cell growth assay) PMID:37787768
- rnf170 (ubiquitin-protein ligase E3): rnf170delta (deletion, cell growth assay) PMID:37787768
- rnp24: rnp24delta (deletion, cell growth assay) PMID:37787768
- rok1: rok1delta (deletion, cell growth assay) PMID:37787768
- rpa12: rpa12delta (deletion, cell growth assay) PMID:37787768
- rpl1101: rpl1101delta (deletion, cell growth assay) PMID:37787768
- rpl1102: rpl1102delta (deletion, cell growth assay) PMID:37787768
- rpl1702: rpl1702delta (deletion, cell growth assay) PMID:37787768
- rpl2001: rpl2001delta (deletion, cell growth assay) PMID:37787768
- rpl3602: rpl3602delta (deletion, cell growth assay) PMID:37787768
- rpl3702: rpl3702delta (deletion, cell growth assay) PMID:37787768
- rpl3802: rpl3802delta (deletion, cell growth assay) PMID:37787768
- rpm2: rpm2delta (deletion, cell growth assay) PMID:37787768
- rps1101: rps1101delta (deletion, cell growth assay) PMID:37787768
- rps1102: rps1102delta (deletion, cell growth assay) PMID:37787768
- rps1201: rps1201delta (deletion, cell growth assay) PMID:37787768
- rps1701: rps1701delta (deletion, cell growth assay) PMID:37787768
- rps2201: rps2201delta (deletion, cell growth assay) PMID:37787768
- rps23: rps23delta (deletion, cell growth assay) PMID:37787768
- rps2302: rps2302delta (deletion, cell growth assay) PMID:37787768
- rps3002: rps3002delta (deletion, cell growth assay) PMID:37787768
- rps401: rps401delta (deletion, cell growth assay) PMID:37787768
- rps502: rps502delta (deletion, cell growth assay) PMID:37787768
- rqh1: rqh1delta (deletion, cell growth assay) PMID:37787768
- rqt2: rqt2delta (deletion, cell growth assay) PMID:37787768
- rrp2: rrp2delta (deletion, cell growth assay) PMID:37787768
- rrp8: rrp8delta (deletion, cell growth assay) PMID:37787768
- rsv1 (DNA-binding transcription repressor Rsv1): rsv1delta (deletion, cell growth assay) PMID:37787768
- rsv2: rsv2delta (deletion, cell growth assay) PMID:37787768
- rud3: rud3delta (deletion, cell growth assay) PMID:37787768
- ryh1: ryh1delta (deletion, cell growth assay) PMID:37787768
- saf1: saf1delta (deletion, cell growth assay) PMID:37787768
- scd2: scd2delta (deletion, cell growth assay) PMID:37787768
- sde2: sde2delta (deletion, cell growth assay) PMID:37787768
- sdh3: sdh3delta (deletion, cell growth assay) PMID:37787768
- sds23: sds23delta (deletion, cell growth assay) PMID:37787768
- sec65: sec65delta (deletion, cell growth assay) PMID:37787768
- sec67 (translocation subcomplex subunit Sec72): sec67delta (deletion, cell growth assay) PMID:37787768
- sen1: sen1delta (deletion, cell growth assay) PMID:37787768
- sep1: sep1delta (deletion, cell growth assay) PMID:37787768
- set13: set13delta (deletion, cell growth assay) PMID:37787768
- set6: set6delta (deletion, cell growth assay) PMID:37787768
- sey1: sey1delta (deletion, cell growth assay) PMID:37787768
- sft1: sft1delta (deletion, cell growth assay) PMID:37787768
- sft2: sft2delta (deletion, cell growth assay) PMID:37787768
- sgf73: sgf73delta (deletion, cell growth assay) PMID:37787768
- sgp1: sgp1delta (deletion, cell growth assay) PMID:37787768
- shd1: shd1delta (deletion, cell growth assay) PMID:37787768
- shm1: shm1delta (deletion, cell growth assay) PMID:37787768
- shy1: shy1delta (deletion, cell growth assay) PMID:37787768
- ski2: ski2delta (deletion, cell growth assay) PMID:37787768
- ski3: ski3delta (deletion, cell growth assay) PMID:37787768
- slc1: slc1delta (deletion, cell growth assay) PMID:37787768
- slm9: slm9delta (deletion, cell growth assay) PMID:37787768
- snr1: snr1delta (deletion, cell growth assay) PMID:37787768
- SPOM_SPAC13C5.05C: SPAC13C5.05cdelta (deletion, cell growth assay) PMID:37787768
- SPOM_SPAC1782.02C: SPAC1782.02cdelta (deletion, cell growth assay) PMID:37787768
- SPOM_SPAC17H9.06C: SPAC17H9.06cdelta (deletion, cell growth assay) PMID:37787768
- SPOM_SPAC186.07C: SPAC186.07cdelta (deletion, cell growth assay) PMID:37787768
- SPOM_SPAC27E2.03C: ola1delta (deletion, cell growth assay) PMID:37787768
- SPOM_SPAC2C4.09: SPAC2C4.09delta (deletion, cell growth assay) PMID:37787768
- SPOM_SPAC4G8.04: SPAC4G8.04delta (deletion, cell growth assay) PMID:37787768
- SPOM_SPAC4G8.08: mrs4delta (deletion, cell growth assay) PMID:37787768
- SPOM_SPAC56E4.03: SPAC56E4.03delta (deletion, cell growth assay) PMID:37787768
- SPOM_SPAC6G9.01C: SPAC6G9.01cdelta (deletion, cell growth assay) PMID:37787768
- SPOM_SPAC7D4.12C (uncharacterized protein): SPAC7D4.12cdelta (deletion, cell growth assay) PMID:37787768
- SPOM_SPAC8E11.05C: laa2delta (deletion, cell growth assay) PMID:37787768
- SPOM_SPAC9.02C: SPAC9.02cdelta (deletion, cell growth assay) PMID:37787768
- SPOM_SPAC9G1.07: SPAC9G1.07delta (deletion, cell growth assay) PMID:37787768
- SPOM_SPBC1105.01: SPBC1105.01delta (deletion, cell growth assay) PMID:37787768
- SPOM_SPBC12C2.01C: SPBC12C2.01cdelta (deletion, cell growth assay) PMID:37787768
- SPOM_SPBC13E7.07: SPBC13E7.07delta (deletion, cell growth assay) PMID:37787768
- SPOM_SPBC15C4.06C: rnf181delta (deletion, cell growth assay) PMID:37787768
- SPOM_SPBC1778.09: SPBC1778.09delta (deletion, cell growth assay) PMID:37787768
- SPOM_SPBC17A3.06 (phosphoprotein phosphatase): SPBC17A3.06delta (deletion, cell growth assay) PMID:37787768
- SPOM_SPBC18E5.10 (Fe-sulfur cluster assembly protein): SPBC18E5.10delta (deletion, cell growth assay) PMID:37787768
- SPOM_SPBC18E5.14C: SPBC18E5.14cdelta (deletion, cell growth assay) PMID:37787768
- SPOM_SPBC21B10.15: SPBC21B10.15delta (deletion, cell growth assay) PMID:37787768
- SPOM_SPBC365.16: SPBC365.16delta (deletion, cell growth assay) PMID:37787768
- SPOM_SPBC56F2.05C: SPBC56F2.05cdelta (deletion, cell growth assay) PMID:37787768
- SPOM_SPBC651.04: SPBC651.04delta (deletion, cell growth assay) PMID:37787768
- SPOM_SPCC1259.16: SPCC1259.16delta (deletion, cell growth assay) PMID:37787768
- SPOM_SPCC16C4.04: pex26delta (deletion, cell growth assay) PMID:37787768
- SPOM_SPCC24B10.18: SPCC24B10.18delta (deletion, cell growth assay) PMID:37787768
- SPOM_SPCC825.01: SPCC825.01delta (deletion, cell growth assay) PMID:37787768
- SPOM_SPCPB1C11.03: SPCPB1C11.03delta (deletion, cell growth assay) PMID:37787768
- spp27: spp27delta (deletion, cell growth assay) PMID:37787768
- spt6: spt6delta (deletion, cell growth assay) PMID:37787768
- srb11: srb11delta (deletion, cell growth assay) PMID:37787768
- sro7: sro7delta (deletion, cell growth assay) PMID:37787768
- srp1: srp1delta (deletion, cell growth assay) PMID:37787768
- srp40: srp40delta (deletion, cell growth assay) PMID:37787768
- srs2: srs2delta (deletion, cell growth assay) PMID:37787768
- ssn6: ssn6delta (deletion, cell growth assay) PMID:37787768
- ssp2: ssp2delta (deletion, cell growth assay) PMID:37787768
- swd1: swd1delta (deletion, cell growth assay) PMID:37787768
- tac1: tac1delta (deletion, cell growth assay) PMID:37787768
- tam6: dmo2delta (deletion, cell growth assay) PMID:37787768
- tan1: tan1delta (deletion, cell growth assay) PMID:37787768
- thi9 (plasma membrane thiamine/proton high affinity transmembrane transporter Thi9): thi9delta (deletion, cell growth assay) PMID:37787768
- tho5: tho5delta (deletion, cell growth assay) PMID:37787768
- tlg2 (SNARE protein Tlg2): tlg2delta (deletion, cell growth assay) PMID:37787768
- tma20 (RNA-binding protein Tma20): tma20delta (deletion, cell growth assay) PMID:37787768
- tma22: tma22delta (deletion, cell growth assay) PMID:37787768
- toe1 (protein toe1): toe1delta (deletion, cell growth assay) PMID:37787768
- tpp1: tpp1delta (deletion, cell growth assay) PMID:37787768
- trm61: trm61delta (deletion, cell growth assay) PMID:37787768
- trx2: trx2delta (deletion, cell growth assay) PMID:37787768
- tsc2: tsc2delta (deletion, cell growth assay) PMID:37787768
- tup11: tup11delta (deletion, cell growth assay) PMID:37787768
- tup12: tup12delta (deletion, cell growth assay) PMID:37787768
- uba42: uba42delta (deletion, cell growth assay) PMID:37787768
- ubi3: ubi3delta (deletion, cell growth assay) PMID:37787768
- ubp2: ubp2delta (deletion, cell growth assay) PMID:37787768
- ubp8: ubp8delta (deletion, cell growth assay) PMID:37787768
- ubr1: ubr1delta (deletion, cell growth assay) PMID:37787768
- ubx2: ubx2delta (deletion, cell growth assay) PMID:37787768
- ucp12: ucp12delta (deletion, cell growth assay) PMID:37787768
- ura1: ura1delta (deletion, cell growth assay) PMID:37787768
- ura5: ura5delta (deletion, cell growth assay) PMID:37787768
- uro1: uro1delta (deletion, cell growth assay) PMID:37787768
- usp102: usp102delta (deletion, cell growth assay) PMID:37787768
- vps29: vps29delta (deletion, cell growth assay) PMID:37787768
- vps66: vps66delta (deletion, cell growth assay) PMID:37787768
- wbp4: wbp4delta (deletion, cell growth assay) PMID:37787768
- win1: win1delta (deletion, cell growth assay) PMID:37787768
- yam8 (plasma membrane stretch-activated calcium ion channel Yam8): yam8delta (deletion, cell growth assay) PMID:37787768
- yip3: yip3delta (deletion, cell growth assay) PMID:37787768
- ymc1: ymc1delta (deletion, cell growth assay) PMID:37787768
- yme1: yme1delta (deletion, cell growth assay) PMID:37787768
- yme2: yme2delta (deletion, cell growth assay) PMID:37787768
- ymr1: ymr1delta (deletion, cell growth assay) PMID:37787768
- yox1: yox1delta (deletion, cell growth assay) PMID:37787768
- zip1: zip1delta (deletion, cell growth assay) PMID:37787768
- zrt1: zrt1delta (deletion, cell growth assay) PMID:37787768
